# FURTRETHONIUM IODIDE

Organism: Homo sapiens
Source: DGIdb

Targets (4):
- CHRM1 (cholinergic receptor muscarinic 1): agonist; GuideToPharmacology
- CHRM2 (cholinergic receptor muscarinic 2): agonist; GuideToPharmacology
- CHRM3 (cholinergic receptor muscarinic 3): agonist; GuideToPharmacology
- CHRM4 (cholinergic receptor muscarinic 4): agonist; GuideToPharmacology
